Organism: Xenopus tropicalis
Source: Gene Ontology annotations
Aspect: biological process
Evidence codes: IBA biological aspect of ancestor; IEA electronic annotation; ISS sequence or structural similarity

Genes annotated directly (3):
- ifi35 (interferon induced protein 35): acts upstream of or within, IEA
- n4bp1 (nedd4 binding protein 1): acts upstream of or within, ISS
- tirap (toll-interleukin 1 receptor (TIR) domain containing adaptor protein): acts upstream of or within, IEA

Genes annotated directly: involved in, IBA (4):
LOC101730829, LOC116407927, ptpn22, samhd1

Further genes annotated to more specific terms (159):
abhd8, acod1, acod1la, acod1lb, akirin2, alpk1, armh1, brcc3, cactin, cadm1, ccdc134, cgas, cptp, crtam, dhx58, ecsit, erbin, fucol-e.2, fucolectin-e, gpatch3, gramd4, ifih1, ikbke, lats2, lgr4,
LOC100485144, LOC100485358, LOC100485927, LOC100487218, LOC100487921, LOC100487973, LOC100488231, LOC100488592, LOC100490049, LOC100490602, LOC100490809, LOC100491693, LOC100492034, LOC100493719, LOC100493885, LOC100495147, LOC100495326, LOC100495962, LOC100498266, LOC100498436, LOC100498493, LOC101730673, LOC101730707, LOC101731378, LOC101732196,
LOC101732841, LOC101733552, LOC101733659, LOC101734126, LOC105945805, LOC105945919, LOC105947605, LOC108644487, LOC108645259, LOC108645355, LOC108645586, LOC108648783, LOC108648819, LOC116406494, LOC116406954, LOC116407075, LOC116407562, LOC116407615, LOC116407632, LOC116407934, LOC116407952, LOC116407978, LOC116408205, LOC116408363, LOC116408366,
LOC116409443, LOC116409444, LOC116409445, LOC116409470, LOC116410477, LOC116410487, LOC116410504, LOC116410505, LOC116410507, LOC116410508, LOC116410509, LOC116410520, LOC116410804, LOC116410870, LOC116410896, LOC116411055, LOC116411056, LOC116411112, LOC116411481, LOC116411514, LOC116411521, LOC116411568, LOC733482, LOC733712, lrrc19,
mavs, MGC147231, myd88, ncr3, nek7, nlrc3, nlrc5, nlrp1, nlrx1, nod1, otud4, parp14, parp14.2, parp9, pik3r6, ptx, rasgrp1, rasgrp4, rigi, ripk2, sarm1, sec14l5, smpdl3a, spsb3, sting1,
tasl, tbk1, ticam1, tifa, tlr1, tlr13, tlr14.2, tlr14.3, tlr2, tlr21, tlr22, tlr5, tlr6, tlr7, tlr8, tlr9, tnip2, traf3, traf3ip3, trafd1, unc93b1, wdfy1, XB5767169, XB5774338, XB5842389,
XB5889249, XB5892895, XB5899551, XB5899797, XB5953580, XB5957862, xiap, zbp1, zdhhc5

GO term: regulation of innate immune response
Any process that modulates the frequency, rate or extent of the innate immune response, the organism's first line of defense against infection.
Identifier: GO:0045088
Parent terms: is a regulation of response to biotic stimulus; is a regulation of defense response; is a regulation of response to external stimulus; is a regulation of immune response
Regulates: regulates innate immune response
Child terms with annotated genes: regulation of complement activation, lectin pathway (22); regulation of natural killer cell mediated immunity (14); positive regulation of innate immune response (112); negative regulation of innate immune response (12); regulation of response to type II interferon (7); regulation of type I interferon-mediated signaling pathway (2); regulation of pattern recognition receptor signaling pathway (22)
